GO term: positive regulation of substance P secretion
Species: Rattus norvegicus
Database: Gene Ontology annotations
Description: Any process that activates or increases the frequency, rate or extent of substance P secretion.
Identifier: GO:1904460
Synonyms: up regulation of substance P secretion; up-regulation of substance P secretion; upregulation of substance P secretion
Parent terms: is a positive regulation of peptide hormone secretion; is a regulation of substance P secretion
Regulates: positively regulates substance P secretion
Aspect: biological process
Evidence codes: IMP mutant phenotype

Genes annotated directly (2):
- Ptger4 (prostaglandin E receptor 4): involved in, IMP PMID:11278900; IMP PMID:15292051
- Ptger3 (prostaglandin E receptor 3): involved in, IMP PMID:11278900
